# renal cell carcinoma cell

Organism: Homo sapiens
Source: TISSUES (Jensen lab), knowledge channel; confidence from 1 to 5
Aspect: BrendaTissueOBO

Carcinoma cell of the renal parenchyma usually occurring in middle age or later and composed of tubular cells in varying arrangements; symptoms depend on extent of invasion.

Genes annotated directly: confidence 4, UniProtKB-RC (67):
- AARS1 (alanyl-tRNA synthetase 1)
- AXIN1 (axin 1)
- BCR (BCR activator of RhoGEF and GTPase)
- BRAP (BRCA1 associated protein)
- CA12 (carbonic anhydrase 12)
- CA9 (carbonic anhydrase 9)
- CACTIN (cactin, spliceosome C complex subunit)
- CCT8 (chaperonin containing TCP1 subunit 8)
- CRYAB (crystallin alpha B)
- CTNNA1 (catenin alpha 1)
- DNAJA2 (DnaJ heat shock protein family (Hsp40) member A2)
- ECI2 (enoyl-CoA delta isomerase 2)
- EPHB2 (EPH receptor B2)
- FBXO9 (F-box protein 9)
- GAL3ST1 (galactose-3-O-sulfotransferase 1)
- GCC2 (GRIP and coiled-coil domain containing 2)
- HSP90AA1 (heat shock protein 90 alpha family class A member 1)
- IGBP1 (immunoglobulin binding protein 1)
- IL13RA2 (interleukin 13 receptor subunit alpha 2)
- KLHL12 (kelch like family member 12)
- LDHA (lactate dehydrogenase A)
- LDHB (lactate dehydrogenase B)
- LIMS1 (LIM zinc finger domain containing 1)
- LMNA (lamin A/C)
- LYSMD4 (LysM domain containing 4)
- MAPK14 (mitogen-activated protein kinase 14)
- MED6 (mediator complex subunit 6)
- MESD (mesoderm development LRP chaperone)
- MOK (MOK protein kinase)
- NCOA1 (nuclear receptor coactivator 1)
- NDUFV3 (NADH:ubiquinone oxidoreductase subunit V3)
- NEDD9 (neural precursor cell expressed, developmentally down-regulated 9)
- NEK1 (NIMA related kinase 1)
- NIBAN1 (niban apoptosis regulator 1)
- NRG1 (neuregulin 1)
- NUB1 (negative regulator of ubiquitin like proteins 1)
- PFKFB3 (6-phosphofructo-2-kinase/fructose-2,6-biphosphatase 3)
- PHF11 (PHD finger protein 11)
- PLAAT3 (phospholipase A and acyltransferase 3)
- PPP2R5C (protein phosphatase 2 regulatory subunit B'gamma)
- PTPMT1 (protein tyrosine phosphatase mitochondrial 1)
- RABEP1 (rabaptin, RAB GTPase binding effector protein 1)
- RBCK1 (RANBP2-type and C3HC4-type zinc finger containing 1)
- RBM5 (RNA binding motif protein 5)
- RBPJ (recombination signal binding protein for immunoglobulin kappa J region)
- RLIM (ring finger protein, LIM domain interacting)
- ROCK1 (Rho associated coiled-coil containing protein kinase 1)
- RPLP2 (ribosomal protein lateral stalk subunit P2)
- SCAF11 (SR-related CTD associated factor 11)
- SPECC1L (sperm antigen with calponin homology and coiled-coil domains 1 like)
- ST13 (ST13 Hsp70 interacting protein)
- STIP1 (stress induced phosphoprotein 1)
- STK11 (serine/threonine kinase 11)
- STX4 (syntaxin 4)
- SUCLA2 (succinate-CoA ligase ADP-forming subunit beta)
- TP53BP2 (tumor protein p53 binding protein 2)
- TRIP10 (thyroid hormone receptor interactor 10)
- TRMT10C (tRNA methyltransferase 10C, mitochondrial RNase P subunit)
- UBE3A (ubiquitin protein ligase E3A)
- USH1C (USH1 protein network component harmonin)
- VHL (von Hippel-Lindau tumor suppressor)
- YIPF2 (Yip1 domain family member 2)
- YTHDF2 (YTH N6-methyladenosine RNA binding protein F2)
- ZC3H14 (zinc finger CCCH-type containing 14)
- ZNF608 (zinc finger protein 608)
- ZRSR2 (zinc finger CCCH-type, RNA binding motif and serine/arginine rich 2)
- ZSCAN21 (zinc finger and SCAN domain containing 21)

Identifier: BTO:0000037
Parent terms: is a adenocarcinoma cell; is a kidney cancer cell
